Organism: Homo sapiens
Source: Gene Ontology annotations
Aspect: biological process
Evidence codes: IEA electronic annotation

Genes annotated directly (1):
- MTOR (mechanistic target of rapamycin kinase): involved in, IEA

Further genes annotated to more specific terms (57):
ACTC1, ACTN2, ADPRHL1, ALPK2, ALPK3, ASB2, BMP10, BMPR1A, CCNB1, CDK1, CSRP3, CXADR, FHL2, FHOD3, GATA4, HEY2, INHBA, ISL1, JAG1, LRRC10, MAML1, MEIS1, MIR195, MIR199A1, MIR21,
MIR23A, MIR24-1, MYH11, MYH6, MYL2, MYLK3, NEB, NEBL, NKX2-5, NKX2-6, NOTCH1, NPPA, NRAP, OBSL1, PDCD4, PDGFRA, PDGFRB, PDLIM5, PLEC, PRICKLE1, PROX1, SHOX2, SLC8A1, SORBS2, SPRY1,
TBX18, TBX3, TBX5, TCAP, TGFBR3, TTN, VEGFA

GO term: cardiac cell development
The process whose specific outcome is the progression of a cardiac cell over time, from its formation to the mature state. A cardiac cell is a cell that will form part of the cardiac organ of an individual.
Identifier: GO:0055006
Synonyms: cardiocyte development
Parent terms: is a cell development; part of cardiocyte differentiation
Child terms with annotated genes: cardiac muscle cell development (50); cardiac fibroblast cell development (5); cardiac vascular smooth muscle cell development (2); endocardial cushion cell development (1)
